# HP_PROXIMAL_MUSCLE_WEAKNESS

Organism: Homo sapiens
Source: MSigDB 2026.2.Hs, Human Phenotype Ontology

Proximal muscle weakness. A lack of strength of the proximal muscles. [https://orcid.org/0000-0002-0736-9199]

Members (277):
ABCD3 ABHD5 ACADM ACBD5 ACTA1 ACTN2 ADSS1 AGRN ALG14 ALG2 ALS2 ANO5 ANXA11 ARMC5 ASAH1 ASCC3 ATP13A2 ATP2A2 ATP6V1E1 ATP7B ATXN1 BAG3 BICD2 BIN1 BTNL2
CACNA1S CAPN3 CAPRIN1 CASQ1 CAV3 CAVIN1 CFL2 CHCHD10 CHKB CHRNA1 CHRNE CNBP COL12A1 COL13A1 COL6A1 COL6A2 COL6A3 COL9A3 COLQ COQ7 COQ8A CPOX CPT1C CRPPA CRYAB
DAG1 DES DGUOK DMD DMXL2 DNA2 DNAJB6 DNM2 DOK7 DPAGT1 DPM3 DST DYNC1H1 DYSF EGR2 EMD ERLIN1 FBXO38 FDX2 FDXR FHL1 FILIP1 FKRP FKTN FLAD1
FLNC FUS FXR1 GAA GABRA3 GAN GATM GDAP1 GFPT1 GIPC1 GMPPB GNAS GNE GOSR2 GUK1 GYS1 HACD1 HEXB HK1 HLA-DRB1 HMBS HMGCR HMGCS1 HNRNPA1 HNRNPA2B1
HSPB8 HSPG2 IGHMBP2 INPP5K ITGA7 ITPR1 JAG1 JAG2 JPH1 KCNE3 KCNJ18 KDM1A KY LAMA2 LAMB2 LAMP2 LARGE1 LDB3 LIPE LMNA LPIN1 LRIF1 LRP12 LTBP4 MAP3K20
MB MEGF10 MFN2 MICU1 MLIP MORC2 MPV17 MPZ MSTO1 MT-ATP6 MT-CO1 MT-CO3 MT-TE MT-TL1 MT-TL2 MT-TN MT-TS1 MTAP MTMR14 MTMR2 MUSK MYBPC1 MYF6 MYH14 MYH2
MYH7 MYL1 MYMK MYOT MYPN NAA80 NARS2 NDRG1 NDUFA1 NEB NEFH NEFL NOTCH2NLC NUTM2B-AS1 OAT OBSCN OPA1 ORAI1 PABPN1 PHKA1 PHKG1 PIGN PLEC PLEKHG5 PMP22
PNPLA2 PNPLA8 POGLUT1 POLG POLG2 POLR3GL POLRMT POMGNT1 POMGNT2 POMK POMT1 POMT2 POPDC1 POPDC3 PPOX PREPL PRKACA PRX PUS1 PYGM PYROXD1 RAPSN RBCK1 REEP1 RILPL1
RNU12 RRM1 RRM2B RTN2 RUSC2 RYR1 RYR3 SBF2 SCN4A SDHA SDHAF1 SDHB SDHD SECISBP2 SELENON SGCA SGCB SGCD SGCG SH3TC2 SIGMAR1 SLC12A6 SLC22A5 SLC25A21 SLC25A4
SLC25A42 SLC52A3 SLC5A7 SLC9A7 SMN1 SMN2 SMPX SNUPN SORD SPEG SPG11 SPTAN1 SPTLC1 SPTLC2 SQSTM1 SRPK3 STAC3 STIM1 SYNE1 SYNE2 SYT2 TAFAZZIN TAMM41 TARDBP TBK1
TCAP TFG TK2 TMEM126B TMEM43 TNNT1 TNXB TOP3A TPM2 TPM3 TRAPPC11 TRDN TRIM32 TRIM63 TRMT2B TRPV4 TTN TUBA4A TWNK UBA1 UBQLN2 UNC45B VAPB VCP VMA21
VRK1 VWA1

Exact source: HP:0003701
